SSH2 (Homo sapiens): relations recorded in MSigDB transcription factor motif sets

SSH2 has its expression controlled by ATP12A; BACH1; CEBPG; EBF2; ETS2; FOXJ2; FOXM1; FOXO4; GABPA; GABPB2; HNF1A; HNF4A; HOXA4; JUN; LEF1; MEIS1; MYOD1; NR2F2; NR3C1; NRF1; PAX4; PPARA; PRRX2; SP1; TAL1.
SSH2 has its expression controlled by TCF3; VDR; VSX1; YY1; ZBTB14.